Set: lima bean arrest WBPhenotype:0000361
Species: Caenorhabditis elegans
Database: WormEnrichr library RNAi Phenotypes WormBase 2018
Set type: genes associated with a phenotype

Genes (23):
cdl-1, evl-20, fzr-1, his-10, his-13, his-14, his-18, his-25, his-26, his-27, his-28, his-32, his-40, his-42, his-45, his-46, his-49, his-5, his-50, his-56, his-59, his-64, his-9
